Set: Hyperbilirubinemia type 2
Species: Homo sapiens
Database: Enrichr library Rare Diseases GeneRIF ARCHS4 Predictions
Set type: genes associated with a disease
Resource: https://www.ncbi.nlm.nih.gov/gene/about-generif

Genes (200):
A1BG A1CF AADAC ABCB11 ABCB4 ABCC6 ABCG5 ABCG8 ACMSD ACOT12 ACOX2 ACSM2A ACSM2B ACSM5 ADH1A ADH1B ADH1C ADH4 ADH6 AFM AGXT AGXT2 AKR1C4 AKR1C8 ALB
ALDH4A1 AMBP AMDHD1 ANG ANGPTL3 AOX1 APCS APOA5 APOC1 APOC2 APOC3 APOC4-APOC2 APOF APOH ARG1 ASGR2 BAAT BHMT BHMT2 C1S C2 C3 C3P1 C4A C4B
C4BPA C5 C6 C8A C8B C9 CES1 CFB CFH CFHR1 CFHR2 CFHR3 CFHR4 CFHR5 CPB2 CPN2 CYP2A6 CYP2A7 CYP2B6 CYP2C18 CYP2C19 CYP2C8 CYP2C9 CYP2D6 CYP2E1
CYP3A4 CYP4A11 CYP4A22 CYP4F2 CYP4F3 CYP8B1 DMGDH DPYS EHHADH ENTPD5 EPHX1 F11 F12 F13B F2 F7 F9 FCN2 FETUB FGA FGB FGG FGL1 FMO3 FMO5
FTCD G6PC1 GATM GBP7 GCKR GJB1 GLYAT GLYATL1 GLYCTK GNMT GYS2 HABP2 HAO1 HAO2 HGD HGFAC HP HPD HPN HPR HPX HRG HSD17B6 HYAL1 INHBC
ITIH1 ITIH3 ITIH4 KLKB1 KNG1 LPA LRG1 MASP2 MAT1A MBL2 MST1 MTND4P20 NAT2 NR1H4 NR1I2 OIT3 ORM1 ORM2 OTC PAH PCK1 PGLYRP2 PIPOX PLA2G12B PLG
PLGLB2 PON1 PROC PRODH2 PTGR1 RBP4 RBP5 RGN RP11-35N6.6 RP11-400G3.5 RP4-608O15.3 RP5-966M1.6 SAA4 SDS SEC16B SERPINA1 SERPINA10 SERPINA4 SERPINC1 SERPIND1 SERPINF2 SHMT1 SLC10A1 SLC22A1 SLC22A10
SLC22A7 SLC25A47 SLC27A2 SLC28A1 SLC2A2 SLC38A3 SLCO1B1 SULT2A1 TAT TDO2 TF TFR2 TMPRSS6 TSKU UGT1A1 UGT1A3 UGT1A4 UGT1A9 UGT2B10 UGT2B15 UGT2B4 UGT2B7 UROC1 VNN1 VTN
